Set: I-cell: CCK-8 Secretion and Regulation of Eating Behavior
Species: Homo sapiens
Database: Enrichr library Elsevier Pathway Collection
Set type: genes taking part in a curated pathway
Resource: http://www.transgene.ru/disease-pathways/

Genes (28):
CASR CCK CCKAR CREB1 FFAR1 FFAR4 GNA11 GNAQ GNAT3 IRAK1 IRAK4 ITPR1 JAK1 JAK2 LPAR5 MYD88 PCSK1 PLCB2 PLCG1 SRC STAT3 TIRAP TLR2 TLR4 TLR5
TLR9 TRAF6 TRPA1
